tryptophanyl-tRNA aminoacylation
Mus musculus, Gene Ontology annotations

The process of coupling tryptophan to tryptophanyl-tRNA, catalyzed by tryptophanyl-tRNA synthetase. The tryptophanyl-tRNA synthetase is a class-I synthetase. The activated amino acid is transferred to the 2'-OH group of a tryptophan-accetping tRNA. The 2'-O-aminoacyl-tRNA will ultimately migrate to the 3' position via transesterification.

Identifier: GO:0006436
Parent terms: is a tRNA aminoacylation for protein translation
Child terms with annotated genes: mitochondrial tryptophanyl-tRNA aminoacylation (1)
Aspect: biological process
Evidence codes: IBA biological aspect of ancestor; IDA direct assay; IEA electronic annotation

Genes annotated directly (2):
- Wars1 (tryptophanyl-tRNA synthetase1): involved in, IDA PMID:12060739; IDA PMID:19941862; IEA; IBA
- Wars2 (tryptophanyl tRNA synthetase 2 (mitochondrial)): involved in, IEA
